# autosomal recessive intellectual developmental disorder 70

Organism: Rattus norvegicus
Source: Alliance of Genome Resources disease annotations
Evidence codes: IEA electronic annotation

An autosomal recessive intellectual developmental disorder that is characterized primarily by impaired intellectual developmen and that has material basis in homozygous mutation in the RSRC1 gene on chromosome 3q25.

Associated genes (1):
- Rsrc1 (arginine and serine rich coiled-coil 1): implicated via orthology, IEA based on RSRC1 (Hsa)

Identifier: DOID:0081231
Synonyms: Mental Retardation, Autosomal Recessive 70; MRT70; RSRC1-related disorder
Parent terms: is a autosomal recessive intellectual developmental disorder
